small-subunit processome
Canis lupus familiaris, Gene Ontology annotations

A large ribonucleoprotein complex that is an early preribosomal complex. In S. cerevisiae, it has a size of 80S and consists of the 35S pre-rRNA, early-associating ribosomal proteins most of which are part of the small ribosomal subunit, the U3 snoRNA and associated proteins.

Identifier: GO:0032040
Synonyms: small subunit processome; SSU processome
Parent terms: is a preribosome; is a nuclear protein-containing complex; part of nucleolus
Aspect: cellular component
Evidence codes: IBA biological aspect of ancestor; IEA electronic annotation; ISS sequence or structural similarity

Genes annotated directly (4):
- PRKDC (protein kinase, DNA-activated, catalytic subunit): part of, ISS
- WDR46 (WD repeat domain 46): part of, ISS; IBA; IEA
- RPS11 (ribosomal protein S11): part of, IEA; ISS
- RPS17 (ribosomal protein S17): part of, ISS

Genes annotated directly: part of, IEA (22):
A0A8I3MWI6, DHX37, DNTTIP2, EXOSC10, FSAF1, NOL6, NOP14, PNO1, PWP2, RPS12, RPS16, RPS27, RPS27A, RPS28, RPS4X, RPS7, TBL3, UTP18, UTP6, WDR43, WDR75, XRCC5

Genes annotated directly: part of, IBA; IEA (23):
UTP20 RCL1 AATF DCAF13 RPS13 NGDN NOL10 RRP9 WDR3 NOC4L PDCD11 IMP3 FBL NAT10 UTP25 LOC475405 FBLL1 EMG1 HEATR1 MPHOSPH10 UTP3 UTP4 IMP4

Genes annotated directly: part of, IBA (4):
A0A8I3MSN1 A0A8I3PC64 BMS1 LOC609886

Genes annotated directly: part of, IEA; IBA (10):
- A0A8I3Q8V1
- A0A8I3S4W9
- FCF1 (FCF1 rRNA-processing protein)
- LOC119867648 (rRNA-processing protein FCF1 homolog)
- NOP56 (NOP56 ribonucleoprotein)
- NOP58 (NOP58 ribonucleoprotein)
- UTP11 (UTP11 small subunit processome component)
- UTP14A (UTP14A small subunit processome component)
- UTP23 (UTP23 small subunit processome component)
- WDR36 (WD repeat domain 36)
